Disease: dehydrated hereditary stomatocytosis 1
Species: Mus musculus
Database: Alliance of Genome Resources disease annotations
Description: A dehydrated hereditary stomatocytosis that has material basis in heterozygous mutation in the PIEZO1 gene on chromosome 16q24.3.
Identifier: DOID:0111576
Synonyms: dehydrated hereditary stomatocytosis 1 with or without pseudohyperkalemia and/or perinatal edema; Dehydrated Hereditary Stomatocytosis, Pseudohyperkalemia, and Perinatal Edema; DEHYDRATED HEREDITARY STOMATOCYTOSIS WITH OR WITHOUT PSEUDOHYPERKALEMIA AND/OR PERINATAL EDEMA; dehydrated hereditary stomatocytosis with or without pseudohyperkalemia and-or perinatal edema hemophagocytic lymphohistiocytosis; DHS1; familial pseudohyperkalemia 1, due to red cell leak
Parent terms: is a autosomal dominant disease; is a dehydrated hereditary stomatocytosis; is a Hyperkalemia; is a Hydrops Fetalis
Evidence codes: IEA electronic annotation; TAS traceable author statement

Associated genes (1):
- Piezo1 (piezo-type mechanosensitive ion channel component 1): implicated, TAS (Piezo1<em1Dbee>) PMID:32305040 | implicated via orthology, IEA based on PIEZO1 (Hsa)
